Organism: Macaca mulatta
Source: Gene Ontology annotations
Aspect: molecular function
Evidence codes: IEA electronic annotation

Genes annotated directly (1):
- MTRR (5-methyltetrahydrofolate-homocysteine methyltransferase reductase): enables, IEA

Further genes annotated to more specific terms (4):
- STEAP4 (STEAP4 metalloreductase)
- STEAP3 (STEAP3 metalloreductase)
- MMACHC (metabolism of cobalamin associated C)
- STEAP2 (STEAP2 metalloreductase)

GO term: oxidoreductase activity, acting on metal ions, NAD or NADP as acceptor
Catalysis of an oxidation-reduction in which the metal ion is reduced and NAD+ or NADP+ acts as an electron acceptor.
Identifier: GO:0016723
Parent terms: is a oxidoreductase activity, acting on metal ions
Child terms with annotated genes: cupric reductase (NADH) activity (3); [methionine synthase] reductase (NADPH) activity (1); cyanocobalamin reductase (cyanide-eliminating) (NADP+) activity (1); ferric iron reductase activity (3)
